Organism: Homo sapiens
Source: DSigDB
Evidence: PubChem bioassay activity

Targets (2):
- EHMT2 (euchromatic histone lysine methyltransferase 2): Potency 8.9125 uM
- ALDH1A1 (aldehyde dehydrogenase 1 family member A1): Potency 14.1254 uM

Compound: MG-132
